Structure: glomerular capillary system
Species: Mus musculus
Database: Alliance of Genome Resources curated wild-type expression
Identifier: EMAPA:28245
Parent terms: part of glomerular tuft; part of renal vasculature; part of renal small blood vessel
Child terms with annotated genes: glomerular capillary endothelium (4)
Aspect: anatomical structure

Genes expressed here (22):
- Actc1 (actin, alpha, cardiac muscle 1): (TS28, RNA in situ)
- Aqp1 (aquaporin 1): (TS28, immunohistochemistry) PMID:18618131
- Col4a1 (collagen, type IV, alpha 1): (TS26, RNA in situ)
- Crip2 (cysteine rich protein 2): (TS27, RNA in situ)
- Depp1 (DEPP1 autophagy regulator): (TS26, RNA in situ)
- Egfl7 (EGF-like domain 7): (TS27, RNA in situ) PMID:14592969
- Emcn (endomucin): (TS26, RNA in situ) PMID:16498405
- Epas1 (endothelial PAS domain protein 1): (TS27, RNA in situ)
- Hopx (HOP homeobox): (TS27, RNA in situ)
- Kdr (kinase insert domain protein receptor): (TS26, immunohistochemistry) PMID:29449453
- Lmcd1 (LIM and cysteine-rich domains 1): (TS27, RNA in situ)
- Lyve1 (lymphatic vessel endothelial hyaluronan receptor 1): (TS26, immunohistochemistry) PMID:21181199; (TS28, immunohistochemistry) PMID:21181199
- Mafb (MAF bZIP transcription factor B): (TS27, RNA in situ)
- Neurod4 (neurogenic differentiation 4): (TS27, RNA in situ)
- Pecam1 (platelet/endothelial cell adhesion molecule 1): (TS28, immunohistochemistry) PMID:21181199; (TS26, immunohistochemistry) PMID:11171333; 2 more
- Sat1 (spermidine/spermine N1-acetyl transferase 1): (TS25, RNA in situ) PMID:19389629
- Sco1 (SCO1 cytochrome c oxidase assembly protein): (TS28, immunohistochemistry) PMID:20864674
- Sox18 (SRY (sex determining region Y)-box 18): (TS27, RNA in situ)
- Sparc (secreted acidic cysteine rich glycoprotein): (TS28, RNA in situ) PMID:9199668
- Thbd (thrombomodulin): (TS28, immunohistochemistry) PMID:28306049
- Vim (vimentin): (TS26, RNA in situ)
- Zbtb7a (zinc finger and BTB domain containing 7a): (TS27, RNA in situ)

Further genes annotated to more specific terms (3):
- Vwf (Von Willebrand factor)
- Cd34 (CD34 antigen)
- Usp40 (ubiquitin specific peptidase 40)
